Gene set: paired
Species: Homo sapiens
Database: Harmonizome dataset GeneRIF Biological Term Annotations
Set type: biological term
Association: gene-biological term associations from literature-supported statements describing functions of genes
Measurement: association by literature curation

Genes (108):
IL33 PILRA MEFV SIGLEC5 APBA2 MGMT PAX3 KLRD1 TRA SNRPE CD44 MIR205 NOTCH2 NRAS CDK1 PIK3CA PAX8 APOBEC3H TP53 MLH1 PAX6 CERS6 AICDA APOBEC3F CD3D
IL5RA PCTP MIR224 PROP1 CIB1 GAP43 SERPINE1 SHC1 SIGLEC14 STAT3 EGFR MAPT KRAS CD69 RUVBL1 ANXA1 ZBTB20 EGLN2 MLH3 PAX2 TH MTOR AKT3 PAX9 CA9
TNF HIF1A DICER1 CDKN1A IDO1 SYP IDUA HTT CERS2 ACOT13 PTGS2 VWF PILRB MIR21 CHRM3 JAK2 IL12B VHL XPC GAPDH CCR3 NR4A2 DNMT1 PHOX2B CD47
BST2 SIX1 ESR2 ERBB2 WT1 RBPJ GPD1L CCN5 RPS6KA6 XPA BRAF CCT3 NQO2 MIR146A ADAMTS1 HNRNPA2B1 FLT3 SPP1 JTB PROM1 MIR150 MARK1 COPA STAT5A VEGFC
NEWENTRY RARB CRP APOBEC3G BIRC5 TET2 NOTCH1 MIR144
